Organism: Mus musculus
Source: miEAA, miRWalk GO mature

microRNAs (38):
mmu-miR-381-3p, mmu-miR-223-3p, mmu-miR-30d-5p, mmu-miR-471-5p, mmu-miR-16-5p, mmu-miR-17-5p, mmu-miR-96-5p, mmu-miR-30e-5p, mmu-miR-23a-3p, mmu-miR-541-5p, mmu-miR-324-3p, mmu-miR-124-3p, mmu-miR-7b-5p, mmu-miR-34b-5p, mmu-miR-15a-5p, mmu-miR-141-3p, mmu-miR-181a-5p, mmu-miR-758-3p, mmu-miR-297a-5p, mmu-miR-301b-3p, mmu-miR-190a-5p, mmu-miR-214-3p, mmu-miR-136-5p, mmu-miR-425-5p, mmu-miR-128-3p,
mmu-miR-495-3p, mmu-miR-30a-5p, mmu-miR-200a-3p, mmu-miR-26a-5p, mmu-miR-19b-3p, mmu-let-7b-5p, mmu-let-7d-5p, mmu-miR-24-3p, mmu-miR-149-5p, mmu-miR-362-5p, mmu-miR-206-3p, mmu-miR-9-5p, mmu-miR-340-5p

microRNA set: GO0007411 axon guidance
